Disease: mandibuloacral dysplasia with type A lipodystrophy
Species: Homo sapiens
Database: GenCC gene-disease validity submissions
Identifier: MONDO:0009557

Genes (1):
- LMNA (lamin A/C): strong (autosomal recessive, Labcorp Genetics (formerly Invitae)) PMID:15286156 PMID:16825282; supportive (autosomal recessive, Orphanet) PMID:12075506
